combined oxidative phosphorylation deficiency
Saccharomyces cerevisiae S288C, Alliance of Genome Resources disease annotations

A mitochondrial metabolism disease that is characterized by growth retardation, microcephaly, hypertonia, encephalopathy, cardiomyopathy and liver dysfunction.

Identifier: DOID:0060286
Parent terms: is a mitochondrial metabolism disease
Child terms with annotated genes: combined oxidative phosphorylation deficiency 52 (1); combined oxidative phosphorylation deficiency 55 (1); combined oxidative phosphorylation deficiency 56 (1); combined oxidative phosphorylation deficiency 57 (1); combined oxidative phosphorylation deficiency 35 (1); combined oxidative phosphorylation deficiency 21 (1); combined oxidative phosphorylation deficiency 38 (1); combined oxidative phosphorylation deficiency 25 (1); combined oxidative phosphorylation deficiency 16 (1); combined oxidative phosphorylation deficiency 28 (1); combined oxidative phosphorylation deficiency 9 (1); combined oxidative phosphorylation deficiency 1 (1); combined oxidative phosphorylation deficiency 39 (1); combined oxidative phosphorylation deficiency 19 (1); combined oxidative phosphorylation deficiency 14 (1); combined oxidative phosphorylation deficiency 20 (1); combined oxidative phosphorylation deficiency 8 (1); combined oxidative phosphorylation deficiency 10 (1); combined oxidative phosphorylation deficiency 11 (1); combined oxidative phosphorylation deficiency 36 (1); combined oxidative phosphorylation deficiency 2 (1); combined oxidative phosphorylation deficiency 18 (1); combined oxidative phosphorylation deficiency 24 (1); combined oxidative phosphorylation deficiency 7 (1); combined oxidative phosphorylation deficiency 31 (1); combined oxidative phosphorylation deficiency 26 (1); combined oxidative phosphorylation deficiency 15 (1); combined oxidative phosphorylation deficiency 12 (1); combined oxidative phosphorylation deficiency 4 (1); combined oxidative phosphorylation deficiency 33 (1); combined oxidative phosphorylation deficiency 17 (1); combined oxidative phosphorylation deficiency 34 (1); combined oxidative phosphorylation deficiency 22 (1); combined oxidative phosphorylation deficiency 23 (1); combined oxidative phosphorylation deficiency 45 (1); combined oxidative phosphorylation deficiency 43 (1); combined oxidative phosphorylation deficiency 40 (1); combined oxidative phosphorylation deficiency 41 (1)
Evidence codes: IEA electronic annotation

Associated genes (2):
- MTO1 (tRNA modification protein MTO1): implicated via orthology, IEA based on Mto1 (Mmu)
- IMG2 (mitochondrial 54S ribosomal protein mL49 IMG2): implicated via orthology, IEA based on MRPL49 (Hsa)

Further genes annotated to more specific terms (37):
ISD11 RPO41 THS1 TRZ1 NFS1 PET112 MRPL3 VAS1 FMT1 RSO55 RSM7 FSF1 TAM41 MOD5 MRPS16 MSE1 MRP4 MAM33 ALA1 TRM5 PET8 MNP1 MEF1 MRP2 TIM22
ATP1 TUF1 MRPL9 MSS1 CRD1 HER2 MRX10 MEF2 MSF1 SLM5 MSM1 OCT1
